# L-methionine (R)-S-oxide reductase activity

Organism: Rattus norvegicus
Source: Gene Ontology annotations
Aspect: molecular function
Evidence codes: IEA electronic annotation; ISO sequence orthology; ISS sequence or structural similarity

Catalysis of the reaction: [thioredoxin]-disulfide + L-methionine + H2O = L-methionine (R)-S-oxide + [thioredoxin]-dithiol.

Genes annotated directly (3):
- Msrb2 (methionine sulfoxide reductase B2): enables, IEA
- Msrb3 (methionine sulfoxide reductase B3): enables, IEA
- Msrb1 (methionine sulfoxide reductase B1): enables, IEA; ISS; ISO

Identifier: GO:0033745
Parent terms: is a oxidoreductase activity, acting on a sulfur group of donors, disulfide as acceptor
